Cytokine Signaling In Immune System R-HSA-1280215
Homo sapiens, Enrichr library Reactome 2022

Set type: genes taking part in a curated pathway
Resource: https://reactome.org/download-data

Genes (702):
PRLR, IL6R, TOLLIP, IFNAR2, PTPN14, N4BP1, TRIM38, TALDO1, EDAR, BTRC, MAPK14, FLT3LG, FOXO3, CD4, NUP58, PSMB5, MAPK11, MID1, CCR5, MAPK7, SGIP1, TRIM29, ZEB1, GBP2, IL38,
RNASEH2A, IFNLR1, PSMC1, TPR, PSMA2, GRAP2, PSMB1, NRAS, TRIM68, SH2B3, IL27, TNFSF13B, TNFRSF13B, AURKAIP1, PTPRJ, SERPINB2, IL25, GHR, PSMD5, OPRD1, MAPKAPK3, PSMA3, HNRNPDL, HSP90AA1, UBA3,
PTGS2, CD44, RNASEL, IL15RA, ITGB1, RIGI, CNTF, SOX2, CASP8, MAP3K7, PTPN23, EDA, CSF3, KPNB1, EIF4E, HSPA8, OAS1, STAT4, GBP4, PTPN20, TNFSF12, PSMC4, UBE2D2, IFNGR2, TRIM25,
MAPK8, HNRNPA2B1, STAT3, IL37, H3C7, PTPN6, SEC13, TRIM35, CUL5, TP53, CD80, GBP5, MYC, SEPSECS, SH2B1, CSK, STAT1, NFKBIB, CISH, IL1RAP, HRAS, RELB, IP6K2, IL22, IL1B,
TNFSF4, KPNA3, PDE12, LCN2, MX2, PRKCD, STXBP2, BIRC3, MX1, HERC5, GBP6, TNFRSF25, PELI3, EIF4E3, PPP2R1A, IL23A, HLA-DQB2, VEGFA, S100A9, MUC1, HOXC13, PTPN2, HLA-DQA2, IL12RB2, CUL1,
IL31RA, HSP90B1, CAMK2G, CSH1, TRIM8, IL1A, IRF3, PSMF1, TNIP2, ELOC, CEBPD, TRIM62, PPIA, EDARADD, TNFSF9, SNRPA1, NDC1, IL4R, ADAM17, CTSG, PKN2, VPS72, CD70, TRIM45, MMP2,
PTPN13, SOD1, IL1R2, SOCS5, IFNG, EIF4G1, RSAD2, PTPRZ1, HLA-DRB1, ALOX15, PTPN1, MSN, CRLF1, ARIH1, TRIM10, TNFRSF11A, PSMD10, TRIM2, HSPA9, MYD88, PSMB7, CSF1, IFNA16, NUP85, TAB1,
IL22RA2, MAP3K14, IRF1, MAPK1, IL27RA, RPS6KA2, TWIST1, RORA, RNASE7, EBI3, LTB, IL13RA1, CSF2RA, STAT5A, GSTO1, FPR1, HLA-DRB5, GNL3, SEM1, KPNA1, NUP42, PSMB9, IRF5, JUN, LMNB1,
IL7R, CCL20, RPS6KA3, IFNA4, SOS2, SQSTM1, BST2, IFIT5, IL36G, EIF4G2, OSMR, TNFRSF1B, IL12RB1, IKBKG, NOD1, BCL6, STAT2, TIFA, IRF4, IRAK4, IFNL1, CCL19, PPM1B, IL1R1, BCL2,
PIK3CB, PSMD8, HAVCR2, PSMD13, STX1A, TNFSF15, IFNAR1, PTAFR, P4HB, FLNA, IFI30, MAOA, IL31, ITGB2, POU2F1, NUP153, PSMB6, SYK, KCNH8, PDZD2, FGF13, FBXW11, PSMD9, NDN, PTPN5,
PSMD2, RORC, VCAM1, S100A12, MMP3, IFNA5, IRS1, IKBKB, NFKB1, TBK1, PSMC6, IFI27, RNF7, IL17RA, PDCD4, IFIT3, HLA-A, TNFRSF8, FCER2, MCL1, TNFRSF12A, TRIM26, IL9, IL18BP, PSME4,
TAB2, IL12A, GRB2, AKT2, HLA-E, FN1, IL6, PSME3, LGALS9, CSF2, MAP3K3, CNN2, IL20RA, IL17F, LIF, IL18, IL13RA2, BIRC5, EIF4A3, UBE2M, GAB2, TIMP1, CXCL10, TNFSF14, NUP188,
PSMD14, MAP2K3, MAP2K1, HLA-DRA, EIF4E2, PSMB10, PSMB11, CA1, HLA-C, ANXA2, TRIM31, AAAS, LONP1, NKIRAS1, PML, NOD2, IL15, GSTA2, VIM, OASL, MEF2A, XAF1, HMOX1, IL2, IFIT1,
LTA, IL3RA, SIGIRR, ITGAM, IFNL3, HLA-DQA1, IFNA2, NUP35, SMAD7, RAPGEF1, BCL2L11, PSMC5, IL17RE, PIK3R1, FLT3, ABCE1, ADAR, IKBIP, TRIM22, IL23R, NLRC5, SNAP25, TRIM5, TRIM14, TRIM46,
TNFRSF14, IRF2, IL24, CIITA, SP100, CCL22, TAB3, IFNA6, MTAP, RELA, SOS1, LCK, IL34, IL2RB, POMC, SOCS2, IFNGR1, IL18RAP, PSMD3, AKT3, GBP1, HLA-DRB3, TNFSF11, IL10RA, GATA3,
SAA2, IRAK2, NUP214, RAP1B, AKT1, SLA2, PSMC3, PTPN11, SOCS3, STX3, RBX1, IL33, GBP7, LRRC14, IL12B, GRB10, CAMK2D, MMP9, IL5RA, MT2A, SMAD3, HLA-F, CD40LG, ABL2, USP14,
UBE2D3, NUP205, TEC, CTF1, NUP160, IL1RAPL1, MAPK10, YWHAZ, UBE2D1, PRTN3, PELI2, TRIM17, NUP50, NCAM1, HLA-DRB4, UBE2E1, IL32, PSMC2, CRK, MAPK3, CANX, MMP1, EIF4A2, HCK, IFNA8,
IL7, IRF8, STX4, IFNA14, FOS, DUSP6, IL20RB, IL2RA, CSF3R, IL11RA, NUP43, CCR2, CASP3, TNF, IL2RG, CLSTN1, BRWD1, RANBP2, FCGR1A, RIPK2, PSMB8, TNFRSF17, KPNA5, UBA7, NUP98,
IL19, CCR1, SEH1L, TXLNA, IRAK1, CAPZA1, KPNA7, ELOB, MAPK9, IL9R, BOLA2B, CCL3, OAS3, TNFRSF13C, PPP2CB, NUP62, CDC42, IL26, CXCL1, ANXA1, ISG20, TRAF3, IL17C, RAG2, BIRC2,
PSMA5, IL18R1, TNFRSF4, PIK3R2, CRKL, IFNA7, DUSP4, PSME1, IL17RB, USP18, GH2, ITGAX, NFKBIA, MAP3K8, MAP2K4, EIF2AK2, SOCS6, IL13, SDC1, MAP2K7, CRLF2, UBE2N, IRS2, RPS6KA5, BCL11B,
PRL, TNFRSF9, NANOS2, TRIM48, CD40, PPP2R5D, NUP133, B2M, JAK2, MAP2K6, JAK3, S1PR1, CAMK2A, YES1, TRIM21, NUP37, CCL3L1, IL11, BCL2L1, HIF1A, PSME2, TNFRSF1A, NEDD4, LBP, IL10RB,
IFNA10, VAMP2, PTPN7, NANOG, LTBR, NLRX1, CAMK2B, IFNL2, NUP107, FASLG, CXCL2, IFNA17, PTPN4, INPP5D, CBL, PSMB3, CCL11, PRKCA, IL1RN, HLA-G, EDA2R, RPS6KA1, TANK, RPS27A, TYK2,
IFITM1, PSMD12, SAMHD1, NKIRAS2, UBE2V1, F13A1, CDKN1A, VAMP7, DUSP3, CCL2, TSLP, PSMD7, IL4, CDKN1B, CXCL8, PSMB4, PSMA8, IRF6, CHUK, TNFRSF18, INPPL1, PSMA4, STAT5B, LAMA5, NFKB2,
SMARCA4, PIK3R3, IL17RC, JAK1, NUP155, GDNF, IL36A, H3C13, STAT6, CASP1, NUP88, SOCS1, ISG15, MEF2C, IRAK3, IRF9, PSMB2, CCL4, KPNA2, TCP1, BLNK, HLA-DPA1, TNFSF18, CD27, PTPN18,
NUP54, IL36R, TGFB1, S100B, PTK2B, IRF7, IL3, CD36, PSMD11, EIF4G3, IL36RN, PSMD6, TRIM3, CREB1, IL36B, AGER, PTPN9, PTPN12, IL6ST, UBB, APP, FLNB, IFIT2, GH1, ALPK1,
GSDMD, TRIM6-TRIM34, CCL5, HNRNPF, TOX4, PELI1, IL21, CNTFR, PLCG1, VAV1, PSMA1, POM121, CCM2, IFNA1, IL22RA1, TRAF6, HLA-B, LYN, SHC1, FSCN1, EGR1, CD86, CSF2RB, NUP93, IL16,
HMGB1, LIFR, RAG1, CCND1, IFNB1, PPP2CA, RPLP0, BATF, FOXO1, CLCF1, OPRM1, UBA52, TNFSF8, RHOU, COL1A2, IL5, UBE2L6, IL20, TNFRSF11B, SUMO1, IFITM3, EIF4A1, PITPNA, IFI35, PSMA6,
PPP2R1B, PSMD4, ICAM1, IFNA21, KPNA4, NUP210, IFITM2, FYN, CSF1R, TNFSF13, VRK3, UBC, PIK3CA, IFI6, SKP1, ALOX5, IL21R, TNFRSF6B, POM121C, PSMA7, IL10, PIAS1, IL33R, DUSP7, RALA,
OAS2, MAPKAPK2
